MP:0000420 ruffled hair
Mus musculus, Enrichr library MGI Mammalian Phenotype 2017

Set type: genes associated with a phenotype

Genes (22):
- Mecp2 (methyl CpG binding protein 2)
- Slc39a2 (solute carrier family 39 (zinc transporter), member 2)
- Pkp3 (plakophilin 3)
- Cisd2 (CDGSH iron sulfur domain 2)
- Celsr1 (cadherin, EGF LAG seven-pass G-type receptor 1)
- Arid4a (AT-rich interaction domain 4A)
- Atf4 (activating transcription factor 4)
- E2f5 (E2F transcription factor 5)
- Lyz1 (lysozyme 1)
- Oat (ornithine aminotransferase)
- Eng (endoglin)
- Smad3 (SMAD family member 3)
- Slc35c1 (solute carrier family 35, member C1)
- Elovl3 (ELOVL fatty acid elongase 3)
- E2f3 (E2F transcription factor 3)
- Raf1 (Raf1 proto-oncogene, serine/threonine kinase)
- Dsp (desmoplakin)
- Timp3 (tissue inhibitor of metalloproteinase 3)
- Fas (Fas cell surface death receptor)
- Relb (Relb proto-oncogene, NFKB subunit)
- Lpin1 (lipin 1)
- Krt10 (keratin 10)
